Organism: Rattus norvegicus
Source: SMPDB, Enrichment Map gene sets
Note: members projected from human orthologs

Genes (34):
Actn4, Adcy5, Atf4, Calm2, Camk2a, Cdc42, Cga, Egr1, Elk1, Erbb4, Fshb, Gna11, Gnrh1, Gnrhr, Grb2, Hbegf, Hras, Itpr1, Jun, Lhb, Lrrc7, Map2k1, Map2k7, Map3k1, Mapk1,
Mapk8, Mmp14, Mmp2, Plcb1, Pld1, Prkca, Prkcb, Raf1, Src

Pathway: GnRH Signaling Pathway
Identifier: SMP0120949
